Familial Persistent Stuttering 1
Homo sapiens, Rat Genome Database disease ontology annotations

This disease is a disorder of the flow of speech characterized by involuntary repetitions or prolongations of sounds or syllables, and by interruptions of speech known as blocks.

Identifier: DOID:9005717
Synonyms: STUT1; STUTTERING, FAMILIAL PERSISTENT, 1
Parent terms: is a stuttering
Evidence codes: IAGP association of genotype and phenotype

Genes annotated directly (1):
- AP4E1 (adaptor related protein complex 4 subunit epsilon 1): IAGP from OMIM; IAGP from ClinVar PMID:25741868; IAGP from ClinVar PMID:28492532
